Organism: Mus musculus
Source: Alliance of Genome Resources disease annotations
Evidence codes: IEA electronic annotation

Associated genes (1):
- Rorc (RAR-related orphan receptor gamma): implicated via orthology, IEA based on RORC (Hsa)

Disease: immunodeficiency 42
A primary immunodeficiency disease characterized by onset in infancy of increased susceptibility to mycobacterial and candidal infections that has material basis in homozygous or compound heterozygous mutation in the RORC gene on chromosome 1q21.3.
Identifier: DOID:0111940
Synonyms: autosomal recessive mendelian susceptibility to mycobacterial diseases due to complete RORgamma receptor deficiency; autosomal recessive MSMD due to complete RORgamma receptor defiency; autosomal recessive primary immunodeficiency due to RORC mutation; IMD42
Parent terms: is a autosomal recessive disease; is a primary immunodeficiency disease
